Organism: Xenopus laevis
Source: Alliance of Genome Resources disease annotations
Evidence codes: IEA electronic annotation

Associated genes (2):
- myh3.L (myosin, heavy chain 3, skeletal muscle, embryonic L homeolog): implicated via orthology, IEA based on MYH3 (Hsa)
- myh3.S (myosin, heavy chain 3, skeletal muscle, embryonic S homeolog): implicated via orthology, IEA based on MYH3 (Hsa)

Disease: distal arthrogryposis type 2A
A Freeman-Sheldon syndrome that has material basis in heterozygous mutation in the MYH3 gene on chromosome 17p13.1.
Identifier: DOID:0111605
Synonyms: DA2A; distal arthrogryposis type 2A (Freeman-Sheldon)
Parent terms: is a autosomal dominant disease; is a Freeman-Sheldon syndrome
